GO term: mismatch base pair DNA N-glycosylase activity
Species: Canis lupus familiaris
Database: Gene Ontology annotations
Description: Catalysis of the removal of single bases present in mismatches by the cleavage the N-C1' glycosidic bond between the target damaged DNA base and the deoxyribose sugar. The reaction releases a free base and leaves an apurinic/apyrimidinic (AP) site.
Identifier: GO:0000700
Parent terms: is a DNA N-glycosylase activity
Child terms with annotated genes: purine-specific mismatch base pair DNA N-glycosylase activity (2); pyrimidine-specific mismatch base pair DNA N-glycosylase activity (2)
Aspect: molecular function
Evidence codes: IEA electronic annotation

Genes annotated directly (1):
- TDG (thymine DNA glycosylase): enables, IEA

Further genes annotated to more specific terms (3):
MBD4, MUTYH, PCNA
